Micrococcus luteus NCTC 2665: curated Gene Ontology annotations
Source: UniProt-GOA
Evidence codes: EXP inferred from experiment; IDA direct assay

DNA negative supercoiling activity (molecular function, GO:0034335)
- gyrA (DNA gyrase subunit A): enables, IDA PMID:276855
- gyrB (DNA gyrase subunit B): enables, IDA PMID:276855

DNA topoisomerase type II (double strand cut, ATP-hydrolyzing) activity (molecular function, GO:0003918)
- gyrA: enables, IDA PMID:276855; enables, EXP PMID:153201
- gyrB: enables, IDA PMID:276855; enables, EXP PMID:153201

cytoplasm (cellular component, GO:0005737)
- gyrA: located in, EXP PMID:276855
- gyrB: located in, EXP PMID:276855
